mmu-miR-297a-5p
Mus musculus, DIANA-TarBase v9

Targets supported by HITS-CLIP (152):
Lrpprc, Ldb2, Hook1, Celf1, Aldh1l1, Fkbp11, Elk4, Gabbr2, Raf1, H3c2, Slc17a2, Onecut2, Tgfbr2, Tex261, Dgcr2, Gbf1, Pafah1b1, Surf4, Nacc1, Serbp1, Sardh, Phf20, Rgmb, Mfsd1, Eps8,
Abca1, Tram1, Cyb5a, Appbp2, Csf2rb, Hic2, Mphosph8, Opa1, Uba1, Nup160, Oat, Gnb1, Bcl6, Nfib, Nr3c1, Zc3h4, Ndufb8, Pzp2, Pdp1, Ranbp2, Otub1, Sgta, Abcd3, Zfhx2, Ptprd,
Picalm, Lcp1, Tjp1, Ces1f, Ndufs1, Rreb1, Dync1h1, Erbb3, Taf4, Cbx7, Ttr, Lrrc4c, Pgm2, Tlr3, Cpsf6, Tnpo1, Stbd1, Pah, Lars1, Apob, Pkn2, Zc3h7a, Elp2, Tmed9, Dhcr24,
Gclm, Akap13, Igf1, Nfx1, Tcf7l2, Zfhx3, Fbxo21, Ndufv3, Ap2s1, Zswim8, Cltc, F5, Stard7, Ostc, Tmprss6, Dgat2, Itpr2, Gtf2f1, Inhba, Glud1, Amdhd1, Pdzd8, Paip1, Zbtb20, Kmt2d,
Ep300, Smarcc2, Clk2, Add3, Hipk1, Myrf, Ppargc1b, Azin1, Lrrc8a, Psmc2, Fermt2, Acadsb, Gars1, Fam168a, Plscr4, Septin2, Flnb, Herc4, Mcl1, Crot, Sept2, Mfsd2a, Eef2, Zfr, Apoh,
Tgif1, Eml3, Kmt2c, Gm28035, Rab7, Gm10033, Fnip1, Cp, Snrnp200, Tnrc6a, Snx4, Ltn1, Sar1b, Rbm47, Septin7, Skp1, Ubr4, Sel1l, Nipal1, Myh9, Inppl1, Ivns1abp, Glul, Axin2, Oxsr1,
Lyn, Tpra1
